Relations of Homo sapiens SLC8B1 in curated interaction databases, through Pathway Commons

SLC8B1 interacts with DDX39A (BioGRID) [PMID 32393512]; HNRNPL (BioGRID) [PMID 28611215]; TOP3B (BioGRID) [PMID 35748872]; TRIM25 (BioGRID) [PMID 29117863].